Gene list: Genes associated with osteonecrosis in ALL children
Species: Homo sapiens
Database: Enrichr library Enrichr Users Contributed Lists 2020
Set type: gene lists contributed by users
Resource: https://maayanlab.cloud/Enrichr

Genes (24):
AEN, AKAP5, CAPZA1, CDH13, CHRDL2, DRC8, FBXL18, GALNT14, GLRX3, GP6, GRM7, HS3ST4, IL2RB, JAKMIP1, KATNB1, KIF26B, NRXN3, PHIP, PTPRC, RPH3A, SDK1, SDK2, SNRPE, TNNI1
